Organism: Saccharomyces cerevisiae S288C
Source: Gene Ontology annotations
Aspect: molecular function
Evidence codes: IDA direct assay

Genes annotated directly (1):
- GCN1 (Gcn1p): enables, IDA PMID:11101534

GO term: ATP-dependent protein binding
Binding to a protein or protein complex using energy from ATP hydrolysis.
Identifier: GO:0043008
Parent terms: is a protein binding
